# polydactyly

Organism: Xenopus tropicalis
Source: Alliance of Genome Resources disease annotations
Evidence codes: IEA electronic annotation

A physical disorder that is characterized by the presence of more than five fingers per hand or five toes per foot.

Associated genes (6):
- cibar1 (CBY1 interacting BAR domain containing 1): implicated via orthology, IEA based on Cibar1 (Mmu)
- gli3 (GLI family zinc finger 3): implicated via orthology, IEA based on GLI3 (Hsa)
- map3k20 (mitogen-activated protein kinase kinase kinase 20): implicated via orthology, IEA based on MAP3K20 (Hsa)
- max (MYC associated factor X): implicated via orthology, IEA based on MAX (Hsa)
- shh (sonic hedgehog): implicated via orthology, IEA based on SHH (Hsa)
- zbtb16 (zinc finger and BTB domain containing 16): implicated via orthology, IEA based on Zbtb16 (Rno)

Further genes annotated to more specific terms (32):
- cant1 (calcium activated nucleotidase 1)
- cep120 (centrosomal protein 120kDa)
- cep290 (centrosomal protein 290)
- dync2h1 (dynein, cytoplasmic 2, heavy chain 1)
- dync2i1 (dynein 2 intermediate chain 1)
- dync2i2 (dynein 2 intermediate chain 2)
- dync2li1 (dynein, cytoplasmic 2, light intermediate chain 1)
- dynlt2b (dynein light chain Tctex-type 2B)
- fgf4 (fibroblast growth factor 4 (heparin secretory transforming protein 1, Kaposi sarcoma oncogene))
- gli1 (GLI family zinc finger 1)
- gli2 (GLI family zinc finger 2)
- hoxa13 (homeobox A13)
- hyls1 (centriolar and ciliogenesis associated)
- ift140 (intraflagellar transport 140)
- ift172 (intraflagellar transport 172)
- ift43 (intraflagellar transport 43)
- ift52 (intraflagellar transport 52)
- ift80 (intraflagellar transport 80)
- ift81 (intraflagellar transport 81)
- intu (inturned planar cell polarity protein)
- KIAA0586 (KIAA0586)
- KIAA0753 (KIAA0753)
- kif7 (kinesin family member 7)
- lmbr1 (limb development membrane protein 1)
- mkks (MKKS centrosomal shuttling protein)
- nek1 (NIMA-related kinase 1)
- smarcad1 (SNF2 related chromatin remodeling ATPase with DExD box 1)
- tmem107 (transmembrane protein 107)
- ttc21b (tetratricopeptide repeat domain 21B)
- wdr19 (WD repeat domain 19)
- wdr35 (WD repeat domain 35)
- xylt1 (xylosyltransferase I)

Identifier: DOID:1148
Synonyms: hyperdactyly; polydactylia; polydactylias; polydactylies; polydactylism
Parent terms: is a physical disorder; is a Congenital Limb Deformities
Child terms with annotated genes: asphyxiating thoracic dystrophy (21); hydrolethalus syndrome (2); Desbuquois dysplasia (2); Meckel syndrome 4 (1); Meckel syndrome 13 (1); Culler-Jones syndrome (1); holoprosencephaly 9 (1); McKusick-Kaufman syndrome (1); hypoplastic or aplastic tibia with polydactyly (2); syndactyly type 4 (2); Postaxial Polydactyly (1); Preaxial Polydactyly (5); Pallister-Hall syndrome (2)
